Organism: Homo sapiens
Source: Harmonizome dataset GO Biological Process Annotations 2023
Set type: biological process
Association: gene-biological process associations from curated gene annotations
Measurement: association by literature curation

Genes (10):
- MYH7B (myosin heavy chain 7B)
- NUBPL (NUBP iron-sulfur cluster assembly factor, mitochondrial)
- FIS1 (fission, mitochondrial 1)
- WASF1 (WASP family member 1)
- MFF (mitochondrial fission factor)
- MTM1 (myotubularin 1)
- PID1 (phosphotyrosine interaction domain containing 1)
- SUPV3L1 (Suv3 like RNA helicase)
- PNPT1 (polyribonucleotide nucleotidyltransferase 1)
- DNM1L (dynamin 1L)

Set: mitochondrion morphogenesis
The process in which the anatomical structures of a mitochondrion are generated and organized. (Gene Ontology, GO_0070584)
Link: http://amigo.geneontology.org/amigo/term/GO_0070584
